# vesicle transport along microtubule

Organism: Xenopus tropicalis
Source: Gene Ontology annotations
Aspect: biological process
Evidence codes: IBA biological aspect of ancestor

The directed movement of a vesicle along a microtubule, mediated by motor proteins. This process begins with the attachment of a vesicle to a microtubule, and ends when the vesicle reaches its final destination.

Genes annotated directly: involved in, IBA (10):
hap1 trak1 trak2 bicdl1 nde1 kif28 cln3 ndel1 htt bicdl2

Further genes annotated to more specific terms (6):
- ap3b1 (adaptor related protein complex 3 subunit beta 1)
- ap3b2 (adaptor related protein complex 3 subunit beta 2)
- ap3d1 (adaptor related protein complex 3 subunit delta 1)
- bloc1s1 (biogenesis of lysosomal organelles complex 1 subunit 1)
- bloc1s2 (biogenesis of lysosomal organelles complex-1, subunit 2)
- dtnbp1 (dystrobrevin binding protein 1)

Identifier: GO:0047496
Synonyms: microtubule-based vesicle localization
Parent terms: is a organelle transport along microtubule; is a vesicle cytoskeletal trafficking
Child terms with annotated genes: synaptic vesicle transport along microtubule (6)
